Organism: Homo sapiens
Source: miEAA, NPInter mature

microRNAs (50):
hsa-miR-100-5p hsa-miR-10b-3p hsa-miR-1249-3p hsa-miR-1267 hsa-miR-129-2-3p hsa-miR-130a-3p hsa-miR-130b-3p hsa-miR-135a-5p hsa-miR-135b-3p hsa-miR-144-3p hsa-miR-181b-3p hsa-miR-1827 hsa-miR-185-3p hsa-miR-20b-3p hsa-miR-25-3p hsa-miR-301a-3p hsa-miR-301b-3p hsa-miR-302c-3p hsa-miR-3065-3p hsa-miR-3136-5p hsa-miR-3193 hsa-miR-320a-3p hsa-miR-320b hsa-miR-320c hsa-miR-320d
hsa-miR-33b-3p hsa-miR-367-3p hsa-miR-369-3p hsa-miR-370-3p hsa-miR-4253 hsa-miR-4262 hsa-miR-4269 hsa-miR-4295 hsa-miR-4297 hsa-miR-4310 hsa-miR-4316 hsa-miR-454-3p hsa-miR-485-3p hsa-miR-539-3p hsa-miR-548a-3p hsa-miR-548e-3p hsa-miR-548f-3p hsa-miR-548g-3p hsa-miR-548q hsa-miR-548u hsa-miR-561-3p hsa-miR-570-3p hsa-miR-615-3p hsa-miR-655-3p hsa-miR-940

microRNA set: AP3M1
